GO term: nitric-oxide synthase regulator activity
Species: Macaca mulatta
Database: Gene Ontology annotations
Description: Binds to and modulates the activity of nitric oxide synthase.
Identifier: GO:0030235
Synonyms: nitric oxide synthase regulator activity
Parent terms: is a enzyme regulator activity
Child terms with annotated genes: nitric-oxide synthase inhibitor activity (2)
Aspect: molecular function
Evidence codes: IEA electronic annotation

Genes annotated directly (3):
- ACTB (actin beta): enables, IEA
- HSP90AA1 (heat shock protein 90 alpha family class A member 1): enables, IEA
- AKT1 (AKT serine/threonine kinase 1): enables, IEA

Further genes annotated to more specific terms (2):
ATP2B4, DDAH1
